Organism: Rattus norvegicus
Source: Reactome, Enrichment Map gene sets
Note: members projected from human orthologs

Genes (13):
- F11r (F11 receptor)
- Pard3 (par-3 family cell polarity regulator)
- Pard6a (par-6 family cell polarity regulator alpha)
- Prkcz (protein kinase C, zeta)
- Rhoa (ras homolog family member A)
- Rps27a (ribosomal protein S27a)
- Smurf1 (SMAD specific E3 ubiquitin protein ligase 1)
- Tgfb1 (transforming growth factor, beta 1)
- Tgfbr1 (transforming growth factor, beta receptor 1)
- Tgfbr2 (transforming growth factor, beta receptor 2)
- Ubb (ubiquitin B)
- Ubbl1 (ubiquitin B like 1)
- Ubc (ubiquitin C)

Pathway: TGF-beta receptor signaling in EMT (epithelial to mesenchymal transition)
Identifier: R-RNO-2173791.1
